Organism: Homo sapiens
Source: Enrichr library TRANSFAC and JASPAR PWMs
Set type: genes with a predicted binding motif of a transcription factor near the promoter
Resource: http://jaspar.genereg.net/html/DOWNLOAD/

Genes (1488):
MARCHF1 MARCHF10 MARCHF11 SEPTIN9 AADACL3 AASDHPPT ABCB5 ABCG1 ABHD17A ABL2 ABLIM2 ABRAXAS2 ACBD5 ACE ACLY ACOT7 ACSBG2 ACSF2 ACSL4 ACTBL2 ACTL7B ACTR1B ACTR3C ACY1 ADAM8
ADAP2 ADCY1 ADNP2 ADPGK ADPRH AEN AGL AGO1 AGO4 AGTPBP1 AGTR1 AIRE AJAP1 AK9 AKAP3 AKIRIN1 AKR1B10 ALDH1A3 ALDH1B1 ALDH3B1 ALDH9A1 ALPL ALPP AMD1 AMPH
AMY1A ANAPC13 ANK1 ANKRD13C ANXA6 AP2B1 APBB3 APC APEX1 APOA1 ARB2A ARG2 ARGFX ARHGAP27 ARHGAP42 ARHGEF18 ARHGEF19 ARID4B ARL1 ARL11 ARL15 ARL2BP ARMC2 ARMH1 ARPC2
ARRDC4 ARSF ARSG ASB10 ASB17 ASB8 ASB9 ASPM ASRGL1 ATF3 ATG10 ATG13 ATG4C ATL3 ATP1A1 ATP1A4 ATP5F1C ATP5F1D ATP6V0B ATP6V1C2 ATP8A2 ATP9B AUTS2 AVL9 AVPR2
AXIN1 AZI2 AZIN1 B3GALT1 B4GALNT1 BAALC BAAT BACH2 BANF2 BARHL1 BATF2 BAZ1A BAZ2B BBS12 BBS2 BCAT2 BCDIN3D BCKDHA BCKDK BCL2L14 BCL6 BEST1 BEX1 BFSP2 BID
BIN1 BLOC1S4 BMPR1B BMX BNIP5 BPY2 BPY2B BPY2C BRD2 BRD4 BRD8 BRSK2 BRWD3 BSPRY BTBD1 BTBD8 BYSL BZW2 C10orf90 C11orf24 C11orf42 C15orf40 C16orf82 C1D C1orf105
C1orf116 C1orf122 C1QBP C1QTNF7 C20orf173 C22orf31 C2orf66 C3orf22 C5orf46 C6 C6orf52 C6orf89 CA2 CABP1 CACNB2 CACNG1 CALB1 CALB2 CALCR CALD1 CAP2 CAPN3 CAPRIN2 CARM1 CARS1
CASD1 CASKIN2 CASP5 CATSPERE CBFA2T2 CBLC CBR3 CBS CBX7 CCDC124 CCDC125 CCDC169 CCDC169-SOHLH2 CCDC34 CCDC54 CCDC74B CCL15 CCL3L3 CCL4L1 CCL4L2 CCN6 CCNB1IP1 CCNE2 CCNL1 CCPG1
CCR2 CCT6A CCT8L2 CCZ1 CD163L1 CD1B CD1D CD200 CD22 CD34 CD40 CD69 CD82 CD8B CDA CDADC1 CDC7 CDH19 CDH20 CDIN1 CDKN1C CDRT4 CEACAM4 CEACAM5 CEBPG
CELF1 CELF2 CENPE CENPP CENPS CENPS-CORT CEP112 CEP128 CERKL CERS1 CES3 CES4A CETN1 CFAP119 CFAP20DC CFHR5 CHKA CHML CHRNA9 CHST2 CIAO2A CIDEA CIP2A CLDN14 CLDN4
CLDN7 CLEC14A CLIC4 CLNS1A CLOCK CLSTN2 CLTA CLUL1 CMKLR2 CMPK2 CMTM2 CMTR1 CNTN4 CNTN5 COA7 COL6A3 COMMD4 COPS8 CPEB3 CPLX3 CPLX4 CPNE1 CPNE8 CPNE9 CPS1
CPSF6 CPXCR1 CR2 CREM CSF2RA CSNK1G2 CSRNP3 CST8 CTC1 CTH CTSO CTTN CUZD1 CXCL10 CYLC1 CYP11A1 CYP2D6 CYP4X1 DACT3 DBF4B DCDC2 DCTD DCTN1 DCX DDHD1
DDO DDX43 DEFA5 DEFB104A DEFB104B DEPDC4 DEPDC5 DET1 DGKZ DHCR7 DHRS12 DHRSX DHX35 DIPK2B DIRAS2 DKK1 DLC1 DLG1 DLGAP2 DMBT1 DMD DNAAF2 DNAH1 DNAH14 DNAJB11
DNAJB14 DNAJB5 DNAJC14 DNAJC24 DNAJC5B DNASE1L3 DNASE2B DOK1 DPF3 DPH5 DPY19L2 DPYSL4 DRAXIN DRC11 DRD5 DSCAML1 DTD1 DTHD1 DUS2 DUSP13B DYDC2 DYNLL2 DZANK1 EBF4 ECE1
ECM2 EDA EDA2R EDARADD EDEM2 EDN1 EEA1 EEF1AKMT2 EEF1AKMT3 EEF1E1 EFCAB13 EFCAB7 EFEMP1 EFNA4 EFS EFTUD2 EGFLAM EGLN2 EHMT2 EIF2AK2 EIF2AK3 EIF5AL1 ELAC1 ELAC2 ELAVL4
ELMO1 EMC10 EMC3 ENKUR ENSA ENTREP3 EPB41 EPB41L2 EPHA6 EPHB1 EPN2 EPS15 EPS8L1 ERG ERGIC2 ERH ERICH6 ERP44 ESYT3 ETFBKMT ETHE1 ETS1 EVA1C EXOC3L4 FAHD2A
FAM110C FAM120AOS FAM120C FAM13A FAM161A FAM169BP FAM170A FAM170B FAM177A1 FAM186A FAM186B FAM193B FAM20B FAM241A FAM241B FAM24A FAM53C FAR2 FAS FASTKD4 FASTKD5 FBH1 FBXL20 FBXO24 FBXW11
FCGR1A FCRL1 FCRL4 FCRL5 FEZF1 FFAR3 FFAR4 FGF1 FGF21 FHIP2B FHL1 FHL5 FILIP1L FIMP1 FKBP2 FKBP7 FKBPL FMO3 FOS FOXA1 FOXB1 FOXN1 FOXO3 FREM1 FRMD4B
FSCB FSHB FSHR FSTL5 FUT1 FUT8 FXYD2 FXYD4 GABARAPL1 GABRA1 GAL GALE GALR3 GARIN1B GARIN5B GAS8-AS1 GCA GCG GCNT2 GCSAML GDF1 GET1 GFRA3 GHRH GJB4
GLB1L GLI3 GLRX3 GLYAT GLYATL2 GLYR1 GMFB GNA13 GNB3 GNG7 GNRH2 GOLGA6A GOLGA6B GOLGA6C GOLGA6D GOLGA6L10 GOLGA7 GOLGA7B GOLGA8A GOLGA8B GOLGB1 GP6 GP9 GPA33 GPC1
GPC5 GPM6A GPM6B GPR15LG GPR174 GPR18 GPR183 GPR61 GPR85 GRB10 GRIA4 GRIN1 GRIN2A GSG1 GSPT2 GSR GSS GSTO1 GTF2A1L GTF2E1 GTF3C1 GTF3C5 GUCY2F GYPC GZMB
H2AB1 H2AB3 HADH HADHB HAUS1 HAUS2 HAUS5 HCCS HCLS1 HCN3 HCP5 HCRTR2 HDAC8 HDDC2 HDGFL3 HDLBP HDX HEATR4 HEATR9 HECA HEPHL1 HGF HILPDA HIPK1 HIPK2
HIVEP3 HMGB1 HMMR HNRNPDL HOMER1 HOPX HPR HRH2 HRNR HROB HS3ST5 HSD17B4 HSD3B7 HSF2 HSPB1 HSPH1 IER5 IFI27 IFI44L IFNA16 IFNA17 IFNA21 IFNA4 IFNAR2 IFT20
IFT22 IFT27 IFT80 IGFL1 IGIP IGSF11 IGSF22 IGSF8 IKZF3 IL10 IL16 IL18BP IL1RN IL21R IL22RA2 IL26 IL31 IL32 IL36R ING3 ING4 INHBE INPP5A INPP5E INVS
IP6K1 IPO9 IQCH IRF5 ISCA2 ISY1 ISY1-RAB43 ITGB2 ITGB8 ITIH1 ITLN1 ITPRID2 ITPRIP ITPRIPL1 IZUMO1 JAKMIP2 JKAMP JPH3 JPT1 JPT2 KANK2 KAT6A KATNIP KCNAB2 KCNH2
KCNJ15 KCNJ6 KCNJ9 KCNN3 KCNQ2 KCTD4 KDM2B KDM5C KDM8 KDR KIAA0040 KIAA0319L KIAA0586 KIAA1143 KICS2 KIF12 KIF25 KIF3C KIFAP3 KIR3DL3 KLF3 KLF6 KLF7 KLHDC7A KLHL9
KLK8 KLRC1 KLRG2 KRI1 KRT13 KRT24 KRT25 KRT27 KRT37 KRTAP1-1 KRTAP10-10 KRTAP10-11 KRTAP13-1 KRTAP2-4 KRTAP4-5 KRTAP5-11 KRTCAP3 LAIR1 LAIR2 LANCL2 LARP1 LARP4B LARP7 LCE1C LCE3C
LEAP2 LELP1 LEMD1 LEP LGALSL LGI4 LHFPL6 LILRA5 LILRB2 LIMK2 LINC02693 LINC02860 LINC02908 LIPT1 LMNA LMNB1 LMO3 LNX1 LOC100130890 LOC100131801 LOC100132146 LOC100132288 LOC100132963 LOC100506581 LOC100533997
LOC154872 LOC286238 LOC391322 LONRF2 LOXL3 LPAR6 LPCAT2 LPXN LRCH1 LRCH3 LRG1 LRIG3 LRIT2 LRP2 LRP8 LRRC10 LRRC25 LRRC27 LRRC31 LRRC36 LRRC74A LRRC8D LRRIQ1 LRRN4CL LRRTM1
LSMEM1 LST1 LTAP1 LTBP2 LUZP6 LY96 LYPD6 LYRM9 LYSMD4 MAB21L1 MACROH2A2 MAFB MAFIP MAG MAGEA10 MAGEA12 MAGEA2 MAGEA6 MAGEA9 MAGEA9B MAGEC1 MAMDC2 MAP1LC3B2 MAP1LC3C MAP2
MARVELD1 MATCAP2 MCF2 MCHR1 MDGA2 MDP1 MED20 MED24 MED29 MED30 MELTF MEPE MESD METAP1 METRN METTL17 METTL8 MFAP4 MFSD6 MICALL1 MID1 MIDEAS MITF MKLN1 MLF1
MLN MMP10 MMP9 MOB4 MORF4L2 MOV10 MOV10L1 MPHOSPH9 MPIG6B MPRIP MROH7 MRPL18 MRPL51 MRPL58 MRPS18A MRS2 MS4A4A MSANTD1 MSH5 MTHFD1L MTHFS MTMR6 MTMR9 MTNR1B MTPN
MTRES1 MTUS1 MXD1 MXRA8 MYADML2 MYBPC1 MYBPC2 MYL6 MYO1B MYO1C MYO7A MYOCD MYRF N4BP2L1 NAALADL2 NACA NAP1L3 NAPEPLD NAV2 NCAPH NCBP1 NCR3LG1 NDUFAB1 NDUFAF8 NDUFS3
NDUFS4 NDUFS8 NEBL NECTIN1 NEDD4L NELFA NET1 NEU1 NEURL1 NEURL2 NF1 NFIA NFIC NFKBIB NHERF2 NHSL1 NIBAN2 NIF3L1 NINJ2 NIPAL2 NKAP NKX6-3 NLRP1 NMNAT3 NOL6
NONO NPHS1 NPPB NR1I3 NRF1 NRG1 NRG2 NSMCE4A NT5C1B NT5C1B-RDH14 NT5DC1 NUBPL NUDT16 NUDT21 NUP62 NXPH1 OAS2 OBI1 OBSL1 OCIAD1 OCRL OCSTAMP ODAD2 ODF4 OGDH
OGG1 OGT OLA1 OLFM1 OLFML2B OLIG3 OPALIN OPN1MW OPN1MW2 OR2H1 OR51E2 OR56A1 ORMDL1 ORMDL3 OS9 OSBPL6 OSBPL8 OSGIN2 OTC OTOR OXCT1 P2RX3 P2RX5 PABIR3 PABPC4
PADI1 PAK6 PALLD PANX1 PARK7 PARP2 PARP8 PARVB PATJ PAX6 PCBP2 PCDHA12 PCDHA2 PCDHA4 PCDHA6 PCF11 PCGF2 PCK1 PCK2 PCP2 PCSK2 PCTP PDCL2 PDE11A PDE4B
PDE6H PDE9A PDGFRL PDP2 PDRG1 PDZD8 PEAK1 PEDS1 PEDS1-UBE2V1 PELI2 PER2 PHACTR3 PHF21B PHF8 PI15 PICALM PIGC PIGM PIGR PIK3AP1 PIK3CD PIK3R1 PILRA PIP4K2B PIP5KL1
PISD PIWIL4 PKIA PKP4 PLA2G2A PLA2G2F PLA2G4C PLAC4 PLAGL2 PLAU PLCG2 PLCZ1 PLD1 PLEKHA3 PLEKHG7 PLEKHM2 PLN PLPP7 PLRG1 PLXNB1 PMEPA1 PMM1 PMP2 PMPCA PMVK
PNCK PNMT PNPLA4 PNPO PNRC2 POLE2 POLR1F POLR1H POLR3K POM121C POP5 POPDC1 POT1 PPARG PPARGC1B PPIAL4A PPIAL4C PPIAL4D PPIAL4F PPIE PPM1A PPM1M PPP2R5B PPP3CB PPP3R2
PPWD1 PRB2 PRC1 PRCD PRDM15 PRDM2 PRDX1 PRELID3B PRH1 PRICKLE1 PRKACA PRKCQ PROSER2 PRPF18 PRPF4 PRPF8 PRR32 PRR9 PRSS50 PRSS55 PSG4 PSMA4 PSMA8 PSMB1 PSMD10
PSMD3 PSMD9 PSME4 PSMG4 PTCD1 PTER PTGER3 PTH PTPRCAP PTPRD PTPRS PUS10 PVALB PXMP4 R3HDML RAB13 RAB24 RAB30 RAB5A RAB7A RAB8B RAD17 RAD23B RAD51B RAE1
RAI14 RAN RANBP9 RAP2B RAPH1 RAPSN RARA RARS1 RASAL2 RASAL3 RASGEF1C RASGRP1 RBFOX1 RBFOX3 RBM3 RBMS1 RBMX2 RBMY1A1 RBMY1B RBMY1D RBMY1E RBMY1J RDH12 RDH13 RELA
RERE RFC1 RFLNA RFPL4B RFX1 RGPD4 RGS12 RGS16 RGS3 RGS8 RHBDF2 RHBG RHOJ RHOQ RIGI RILP RLN1 RNF13 RNF14 RNF144B RNF183 RNF34 RNF38 RNF43 RNF44
ROBO1 RPL21 RPS2 RPS27L RPS29 RPTN RRAD RRP8 RSL24D1 RTL1 RTL8A RUNX3 RUSF1 RYR1 S100B S100Z SAFB2 SAMD13 SAMD8 SAPCD2 SAT1 SCGB1D1 SCHIP1 SCLT1 SCMH1
SCML1 SCML4 SCN1B SCN3A SCN3B SCOC SCYL2 SDCBP2 SDHAF4 SEC13 SEC22C SEC61A1 SEL1L SEL1L2 SELENOP SELENOS SELPLG SEMA3E SEMA5A SEMA6D SEPSECS SERF2 SERPINA12 SERPINA7 SESN1
SEZ6L SFXN4 SGCD SGIP1 SGK3 SGO1 SH2D6 SH3BGRL3 SH3BP2 SH3KBP1 SHISA2 SHISAL2B SHMT2 SIKE1 SIX4 SKP1 SLA SLAMF9 SLC18A2 SLC18B1 SLC20A2 SLC23A2 SLC24A4 SLC25A26 SLC25A31
SLC25A4 SLC28A3 SLC30A2 SLC30A9 SLC35A4 SLC35F2 SLC37A3 SLC37A4 SLC38A7 SLC39A13 SLC41A1 SLC47A2 SLC51B SLC6A8 SLC7A1 SLC8A1 SLC8B1 SLN SMAD6 SMAP2 SMARCAD1 SMARCB1 SMOC1 SMPD1 SNCAIP
SNRK SNRNP27 SNRPB SNRPE SNX1 SNX10 SNX14 SNX16 SNX27 SOCS5 SOST SP140 SPACA5 SPACA7 SPAG11A SPAG11B SPAG4 SPAM1 SPATA2 SPATA31A1 SPATA31A5 SPATA31H1 SPATA46 SPATS1 SPI1
SPMIP10 SPMIP6 SPRR1A SPRY1 SPTLC3 SRXN1 SRY SSBP1 SSC4D SSR1 STAG1 STARD4 STAT4 STATH STC1 STIL STIM2 STK38 STMN1 STX12 STX7 STX8 SULT4A1 SUMO2 SUPV3L1
SWT1 SYK SYNE2 SYT1 SYT13 SYVN1 SZT2 TAC1 TACC2 TADA3 TAF9B TAFA4 TANC1 TARP TAS2R3 TBC1D15 TBC1D28 TBC1D3H TBCC TBCCD1 TBCE TBK1 TBL1X TBPL1 TBX22
TCAP TCEA2 TCHHL1 TCIM TEAD1 TEC TEKTIP1 TEN1 TEX29 TFG TGDS TGFBR3 TGM1 TGM5 THAP4 THAP8 THNSL2 THRAP3 TIGD2 TIMM44 TIPE2 TIPRL TKTL1 TLCD3B TLCD4
TLE6 TLX3 TM2D1 TM4SF4 TM9SF3 TMCO5A TMED10 TMEM14EP TMEM17 TMEM184C TMEM200A TMEM207 TMEM216 TMEM217 TMEM248 TMEM252 TMEM267 TMEM33 TMEM81 TMEM94 TMSB10 TMSB4X TMSB4Y TMTC4 TNFAIP8L2-SCNM1
TNFRSF21 TNNI3K TNRC6B TOM1L1 TP53INP1 TP53RK TP53TG3B TP63 TPD52 TPI1 TPPP2 TPST1 TPT1 TRAF1 TRAK1 TRAPPC1 TRIM5 TRMT10A TRMT11 TRMT44 TRPC4AP TRPC7 TSBP1 TSLP TSPAN1
TSSK2 TSSK6 TTC1 TTC17 TTC3 TTK TTN TTYH1 TUB TUBGCP5 TXNL1 TYW2 UBA1 UBALD2 UBE2H UBE2Q1 UBE2W UBIAD1 UBL3 UBL4B UBOX5 UFSP2 UNC119 UNKL UQCRB
UQCRHL URI1 UROS USF1 USP28 USP47 USP9X UTP11 UTP14A UTS2 UVRAG VAPA VCAM1 VCAN VCPKMT VKORC1L1 VPS37B VPS37D VRTN VWA3A WARS1 WASF3 WASHC1 WASHC2A WASHC3
WBP11 WDR26 WDR3 WDR31 WDR44 WFDC5 WFDC9 WNT3 WRNIP1 XAGE2 XK XKR5 XPNPEP3 XTBD1 YDJC YJEFN3 YME1L1 YPEL1 YTHDC2 ZBBX ZBED1 ZBED3 ZBED8L ZBTB18 ZBTB35
ZBTB37 ZBTB8A ZC3H4 ZC3H7B ZC3HAV1L ZCCHC10 ZDHHC19 ZFAND5 ZFP2 ZFP69 ZFP82 ZFYVE1 ZFYVE27 ZFYVE9 ZMAT3 ZNF132 ZNF155 ZNF185 ZNF2 ZNF202 ZNF219 ZNF22 ZNF230 ZNF24 ZNF268
ZNF317 ZNF37A ZNF383 ZNF436 ZNF460 ZNF507 ZNF513 ZNF526 ZNF543 ZNF555 ZNF562 ZNF573 ZNF578 ZNF580 ZNF581 ZNF585A ZNF593 ZNF596 ZNF597 ZNF607 ZNF611 ZNF668 ZNF679 ZNF683 ZNF692
ZNF709 ZNF761 ZNF800 ZNF821 ZNF83 ZNF837 ZNF880 ZSCAN1 ZSCAN18 ZSCAN21 ZSCAN25 ZSCAN9 ZZEF1

Set: JDP2 (human)
